autosomal dominant nonsyndromic deafness 78
Danio rerio, Alliance of Genome Resources disease annotations

An autosomal dominant nonsyndromic deafness characterized by congenital onset of profound bilateral sensorineural hearing loss affecting all frequencies that has material basis in heterozygous mutation in the carboxy-terminal domain of the SLC12A2 gene on chromosome 5q23.3.

Identifier: DOID:0112159
Synonyms: autosomal dominant deafness 78; DFNA78; HEARING LOSS, AUTOSOMAL DOMINANT 78
Parent terms: is a autosomal dominant nonsyndromic deafness
Evidence codes: IEA electronic annotation

Associated genes (2):
- slc12a2 (solute carrier family 12 member 2): implicated via orthology, IEA based on SLC12A2 (Hsa)
- slc12a2l (solute carrier family 12 member 2-like): implicated via orthology, IEA based on SLC12A2 (Hsa)
